# Behavior Disorders

Organism: Homo sapiens
Source: Enrichr library DisGeNET
Set type: genes associated with a disease
Resource: https://www.disgenet.org

Genes (43):
- ADRA2A (adrenoceptor alpha 2A)
- MAOA (monoamine oxidase A)
- ABCB1 (ATP binding cassette subfamily B member 1)
- ESR1 (estrogen receptor 1)
- ADGRL3 (adhesion G protein-coupled receptor L3)
- LEP (leptin)
- RIN2 (Ras and Rab interactor 2)
- REM1 (RRAD and GEM like GTPase 1)
- NCKAP5 (NCK associated protein 5)
- NOS1 (nitric oxide synthase 1)
- DIPK1A (divergent protein kinase domain 1A)
- DTNBP1 (dystrobrevin binding protein 1)
- DRD2 (dopamine receptor D2)
- NALCN-AS1 (NALCN antisense RNA 1)
- HCRT (hypocretin neuropeptide precursor)
- TRPC6 (transient receptor potential cation channel subfamily C member 6)
- SQSTM1 (sequestosome 1)
- GTF2IRD1 (GTF2I repeat domain containing 1)
- ARSD (arylsulfatase D)
- SLC6A4 (solute carrier family 6 member 4)
- CELF4 (CUGBP Elav-like family member 4)
- NALCN (sodium leak channel, non-selective)
- MAP6 (microtubule associated protein 6)
- COMT (catechol-O-methyltransferase)
- DGCR8 (DGCR8 microprocessor complex subunit)
- DDC (dopa decarboxylase)
- CNTNAP2 (contactin associated protein 2)
- GTS (Gilles de la Tourette syndrome)
- GDNF (glial cell derived neurotrophic factor)
- ADNP2 (ADNP homeobox 2)
- TDO2 (tryptophan 2,3-dioxygenase)
- TBX1 (T-box transcription factor 1)
- FMR1 (fragile X messenger ribonucleoprotein 1)
- IFNA2 (interferon alpha 2)
- LRRK2 (leucine rich repeat kinase 2)
- CAMKK2 (calcium/calmodulin dependent protein kinase kinase 2)
- LMX1B (LIM homeobox transcription factor 1 beta)
- TPH1 (tryptophan hydroxylase 1)
- XK (X-linked Kx blood group antigen, Kell and VPS13A binding protein)
- TUBA1A (tubulin alpha 1a)
- PHF8 (PHD finger protein 8)
- POMC (proopiomelanocortin)
- NR2E1 (nuclear receptor subfamily 2 group E member 1)
